Set: insulin secretion
Species: Homo sapiens
Database: Harmonizome dataset GO Biological Process Annotations 2015
Description: The regulated release of proinsulin from secretory granules (B granules) in the B cells of the pancreas; accompanied by cleavage of proinsulin to form mature insulin. (Gene Ontology, GO_0030073)
Link: http://amigo.geneontology.org/amigo/term/GO:0030073
Set type: biological process

Genes (36):
- NEUROD1 (neuronal differentiation 1)
- SLC18A2 (solute carrier family 18 member A2)
- PDX1 (pancreatic and duodenal homeobox 1)
- RAB11FIP5 (RAB11 family interacting protein 5)
- FAM3B (FAM3 metabolism regulating signaling molecule B)
- RAB11B (RAB11B, member RAS oncogene family)
- MYO5A (myosin VA)
- STXBP3 (syntaxin binding protein 3)
- EIF2AK3 (eukaryotic translation initiation factor 2 alpha kinase 3)
- SMAD2 (SMAD family member 2)
- LEP (leptin)
- RAPGEF4 (Rap guanine nucleotide exchange factor 4)
- CAMK2G (calcium/calmodulin dependent protein kinase II gamma)
- HNF1B (HNF1 homeobox B)
- MAFA (MAF bZIP transcription factor A)
- GAL (galanin and GMAP prepropeptide)
- SNX19 (sorting nexin 19)
- GPR119 (G protein-coupled receptor 119)
- HTT (huntingtin)
- MC4R (melanocortin 4 receptor)
- SLC30A8 (solute carrier family 30 member 8)
- VGF (VGF nerve growth factor inducible)
- CPLX1 (complexin 1)
- PTPRN (protein tyrosine phosphatase receptor type N)
- CACNA1C (calcium voltage-gated channel subunit alpha1 C)
- ACVR2B (activin A receptor type 2B)
- PCLO (piccolo presynaptic cytomatrix protein)
- IL1RN (interleukin 1 receptor antagonist)
- ILDR2 (immunoglobulin like domain containing receptor 2)
- CYB5R4 (cytochrome b5 reductase 4)
- RAB11FIP2 (RAB11 family interacting protein 2)
- CPLX3 (complexin 3)
- ANXA1 (annexin A1)
- FFAR1 (free fatty acid receptor 1)
- RIMS2 (regulating synaptic membrane exocytosis 2)
- FKBP1B (FKBP prolyl isomerase 1B)
